# NTRK1 (neurotrophic receptor tyrosine kinase 1)

Organism: Homo sapiens
Source: KEA3, Cheng.PPI library
Content: binding partners compiled by Cheng and colleagues

Interacting proteins (59):
- RAP1A (RAP1A, member of RAS oncogene family)
- RASGRF1 (Ras protein specific guanine nucleotide releasing factor 1)
- KIDINS220 (kinase D interacting substrate 220)
- MAPK3 (mitogen-activated protein kinase 3)
- PTPRO (protein tyrosine phosphatase receptor type O)
- CDC37 (cell division cycle 37, HSP90 cochaperone)
- ABL1 (ABL proto-oncogene 1, non-receptor tyrosine kinase)
- CAV1 (caveolin 1)
- GRB2 (growth factor receptor bound protein 2)
- IRS2 (insulin receptor substrate 2)
- UBA52 (ubiquitin A-52 residue ribosomal protein fusion product 1)
- SP1 (Sp1 transcription factor)
- SHC3 (SHC adaptor protein 3)
- PTPRG (protein tyrosine phosphatase receptor type G)
- RASA1 (RAS p21 protein activator 1)
- SHC2 (SHC adaptor protein 2)
- DNAJA3 (DnaJ heat shock protein family (Hsp40) member A3)
- IRS1 (insulin receptor substrate 1)
- PTPRJ (protein tyrosine phosphatase receptor type J)
- SORBS1 (sorbin and SH3 domain containing 1)
- CBL (Cbl proto-oncogene)
- SH2B1 (SH2B adaptor protein 1)
- GIPC1 (GIPC PDZ domain containing family member 1)
- TRAF6 (TNF receptor associated factor 6)
- NEDD4L (NEDD4 like E3 ubiquitin protein ligase)
- ACP2 (acid phosphatase 2, lysosomal)
- RGS19 (regulator of G protein signaling 19)
- NEDD4 (NEDD4 E3 ubiquitin protein ligase)
- HSP90AA1 (heat shock protein 90 alpha family class A member 1)
- PTPN6 (protein tyrosine phosphatase non-receptor type 6)
- NGFR (nerve growth factor receptor)
- SH2B2 (SH2B adaptor protein 2)
- SHC1 (SHC adaptor protein 1)
- MATK (megakaryocyte-associated tyrosine kinase)
- SGSM3 (small G protein signaling modulator 3)
- FRS2 (fibroblast growth factor receptor substrate 2)
- MYCN (MYCN proto-oncogene, bHLH transcription factor)
- NTF3 (neurotrophin 3)
- PLCG1 (phospholipase C gamma 1)
- PTPN11 (protein tyrosine phosphatase non-receptor type 11)
- PTPRB (protein tyrosine phosphatase receptor type B)
- PTPN12 (protein tyrosine phosphatase non-receptor type 12)
- PTPN22 (protein tyrosine phosphatase non-receptor type 22)
- CRK (CRK proto-oncogene, adaptor protein)
- FBL (fibrillarin rRNA 2'-O-methyltransferase)
- DYNLL1 (dynein light chain LC8-type 1)
- NGF (nerve growth factor)
- PHLDA3 (pleckstrin homology like domain family A member 3)
- PTPRC (protein tyrosine phosphatase receptor type C)
- PIAS2 (protein inhibitor of activated STAT 2)
- HSPA4 (heat shock protein family A (Hsp70) member 4)
- PTPN1 (protein tyrosine phosphatase non-receptor type 1)
- SALL1 (spalt like transcription factor 1)
- ARHGAP32 (Rho GTPase activating protein 32)
- SQSTM1 (sequestosome 1)
- FRS3 (fibroblast growth factor receptor substrate 3)
- RUSC1 (RUN and SH3 domain containing 1)
- PIK3R1 (phosphoinositide-3-kinase regulatory subunit 1)
- GCDH (glutaryl-CoA dehydrogenase)
